Relations of Homo sapiens USP37 in curated interaction databases, through Pathway Commons

USP37 interacts with ADNP (BioGRID) [PMID 26299517]; ALB (IntAct/BioGRID) [PMID 19615732]; ANAPC1 (BioGRID) [PMID 26299517]; ANAPC13 (BioGRID) [PMID 26299517]; ANAPC15 (BioGRID) [PMID 26299517]; ANAPC16 (BioGRID) [PMID 26299517]; ANAPC4 (BioGRID) [PMID 26299517]; ANAPC5 (BioGRID) [PMID 21596315, 26299517]; ANAPC7 (BioGRID) [PMID 21596315, 26299517]; ATM (BioGRID) [PMID 34606619]; AURKA (BioGRID) [PMID 33669244]; AURKB (BioGRID) [PMID 34509474]; BLM (BioGRID) [PMID 34606619]; BRCA1 (BioGRID) [PMID 26299517]; BRIP1 (BioGRID) [PMID 26299517]; BTRC (IntAct/BioGRID) [PMID 23027877, 25347529, 26299517, 28514442, 33961781]; CBX3 (BioGRID) [PMID 26299517]; CCAR2 (BioGRID) [PMID 35913115]; CCNA2 (BioGRID) [PMID 21596315]; CCNB1 (BioGRID) [PMID 21596315]; CDC16 (BioGRID) [PMID 26299517]; CDC20 (BioGRID) [PMID 21596315]; CDC23 (BioGRID) [PMID 26299517]; CDC26 (BioGRID) [PMID 26299517]; CDC27 (BioGRID) [PMID 21596315, 26299517].
USP37 interacts with CDC73 (BioGRID) [PMID 35742816]; CDK2 (BioGRID) [PMID 21596315, 26299517]; CDT1 (BioGRID) [PMID 27296872, 33898105]; CHD8 (BioGRID) [PMID 26299517]; CHEK1 (BioGRID) [PMID 34509474]; CHERP (BioGRID) [PMID 26299517]; CTNNB1 (BioGRID) [PMID 30323974]; CUL1 (BioGRID) [PMID 23027877]; DHX15 (BioGRID) [PMID 26299517]; DPY30 (BioGRID) [PMID 26299517]; ECH1 (BioGRID) [PMID 26299517]; EFTUD2 (BioGRID) [PMID 26299517]; EPAS1 (BioGRID) [PMID 32461361]; ESR1 (BioGRID) [PMID 36221793]; EXOSC9 (BioGRID) [PMID 26299517]; FBXW11 (IntAct/BioGRID) [PMID 19615732, 25332235, 25515538, 25609649, 26299517, 28514442 and 1 more]; FZR1 (IntAct/BioGRID) [PMID 21596315, 25347529, 28514442, 33306668, 33961781]; GLI1 (BioGRID) [PMID 30482232]; GTF2I (BioGRID) [PMID 26299517]; GTF3C3 (BioGRID) [PMID 26299517]; GTF3C4 (BioGRID) [PMID 26299517]; H2AZ1 (BioGRID) [PMID 26299517]; HDAC1 (BioGRID) [PMID 26299517]; HDAC2 (BioGRID) [PMID 26299517]; HNRNPA3 (BioGRID) [PMID 26299517].
USP37 interacts with HNRNPC (BioGRID) [PMID 26299517]; INTS12 (BioGRID) [PMID 26299517]; IPO9 (BioGRID) [PMID 26299517]; KRT84 (IntAct/BioGRID) [PMID 19615732]; MAX (BioGRID) [PMID 25284584]; MCM10 (BioGRID) [PMID 26299517]; MCM4 (BioGRID) [PMID 26299517]; MCM6 (BioGRID) [PMID 26299517]; MIS18A (BioGRID) [PMID 26299517]; MTREX (BioGRID) [PMID 26299517]; MYC (BioGRID) [PMID 25284584]; NIPBL (BioGRID) [PMID 26299517]; PAXBP1 (BioGRID) [PMID 26299517]; PHF2 (BioGRID) [PMID 26299517]; PHF3 (BioGRID) [PMID 26299517]; PLK1 (BioGRID) [PMID 23027877]; PNN (BioGRID) [PMID 26299517]; POGZ (BioGRID) [PMID 26299517]; POLR2H (BioGRID) [PMID 26299517]; PPP1CB (BioGRID) [PMID 26299517]; PRIM2 (BioGRID) [PMID 26299517]; PRPF19 (BioGRID) [PMID 26299517]; RAD21 (BioGRID) [PMID 26299517]; RHOU (BioGRID) [PMID 26598620]; RIF1 (BioGRID) [PMID 26299517].
USP37 interacts with RNPS1 (BioGRID) [PMID 26299517]; RPA1 (BioGRID) [PMID 26299517]; RPA2 (BioGRID) [PMID 26299517]; RPA3 (BioGRID) [PMID 26299517]; SAP18 (BioGRID) [PMID 26299517]; SF3B5 (BioGRID) [PMID 26299517]; SIN3B (BioGRID) [PMID 26299517]; SIRT1 (BioGRID) [PMID 26299517]; SKP1 (BioGRID) [PMID 23027877, 26299517]; SMC1A (BioGRID) [PMID 26299517]; SMC3 (BioGRID) [PMID 26299517]; SNAI1 (BioGRID) [PMID 31911859, 31998374, 33391500]; SNRNP200 (BioGRID) [PMID 26299517]; SNRNP40 (BioGRID) [PMID 26299517]; SNU13 (BioGRID) [PMID 26299517]; SPEN (BioGRID) [PMID 26299517]; STAG1 (BioGRID) [PMID 26299517]; STAG2 (BioGRID) [PMID 26299517]; SUGP2 (BioGRID) [PMID 26299517]; TAF1 (BioGRID) [PMID 26299517]; TAF6 (BioGRID) [PMID 26299517]; TAF9B (BioGRID) [PMID 26299517]; TASOR (BioGRID) [PMID 26299517]; TRIM24 (BioGRID) [PMID 26299517]; TRIM4 (BioGRID) [PMID 26299517].
USP37 interacts with TUBA1A (BioGRID) [PMID 26299517]; UBC (BioGRID) [PMID 23287719, 24324262, 28327663, 29576527, 31699778]; VIRMA (BioGRID) [PMID 29507755]; WAPL (BioGRID) [PMID 26299517]; WDHD1 (BioGRID) [PMID 26299517]; WDR82 (BioGRID) [PMID 26299517]; WRNIP1 (BioGRID) [PMID 26299517]; YWHAG (BioGRID/HPRD) [PMID 15324660, 26427597]; ZNF280C (BioGRID) [PMID 26299517]; ZNF326 (BioGRID) [PMID 26299517].